# nuclear receptor-mediated bile acid signaling pathway

Organism: Canis lupus familiaris
Source: Gene Ontology annotations
Aspect: biological process
Evidence codes: IEA electronic annotation

A nuclear receptor-mediated signaling pathway initiated by a bile acid binding to an intracellular receptor of the nuclear receptor protein family, and ending with regulation of a downstream cellular process, e.g. transcription.

Genes annotated directly (2):
- VDR (vitamin D receptor): involved in, IEA
- NR1H4 (nuclear receptor subfamily 1 group H member 4): involved in, IEA

Identifier: GO:0038185
Synonyms: farnesoid X receptor signaling pathway; FXR signaling pathway; intracellular bile acid receptor signaling pathway
Parent terms: is a bile acid signaling pathway; is a nuclear receptor-mediated signaling pathway
